# CMG complex

Organism: Homo sapiens
Source: Gene Ontology annotations
Aspect: cellular component
Evidence codes: IBA biological aspect of ancestor; IEA electronic annotation; IPI physical interaction; ISS sequence or structural similarity

A protein complex that contains the GINS complex, Cdc45p, and the heterohexameric MCM complex, and that is involved in unwinding DNA during replication.

Genes annotated directly (11):
- MCM6 (minichromosome maintenance complex component 6): part of, IPI PMID:22474384; ISS
- GINS4 (GINS complex subunit 4): part of, IPI PMID:22474384; ISS
- MCM7 (minichromosome maintenance complex component 7): part of, IPI PMID:22474384; ISS
- GINS1 (GINS complex subunit 1): part of, IPI PMID:22474384; ISS; IBA
- CDC45 (cell division cycle 45): part of, IPI PMID:22474384
- GINS3 (GINS complex subunit 3): part of, IPI PMID:22474384; ISS
- GINS2 (GINS complex subunit 2): part of, IPI PMID:22474384; ISS; IEA
- MCM2 (minichromosome maintenance complex component 2): part of, IPI PMID:22474384; ISS
- MCM4 (minichromosome maintenance complex component 4): part of, IPI PMID:22474384; ISS
- MCM3 (minichromosome maintenance complex component 3): part of, IPI PMID:22474384; ISS
- MCM5 (minichromosome maintenance complex component 5): part of, IPI PMID:22474384; ISS; IEA

Identifier: GO:0071162
Synonyms: unwindosome
Parent terms: is a DNA replication preinitiation complex; part of nuclear chromosome
